Gene set: Primary ciliary dyskinesia
Species: Homo sapiens
Database: Enrichr library Jensen DISEASES
Set type: genes associated with a disease
Resource: http://diseases.jensenlab.org/

Genes (34):
DNAL1 SPAG1 DRC4 DNAAF3 DNAH8 HYDIN DNAI1 DNAI2 CCNO NME8 ODAD2 DNAH5 DNAAF4 DNAAF2 RSPH1 RPGR CFAP298 MCIDAS DRC1 DNAAF19 RSPH9 ZMYND10 ODAD3 DNAAF11 CCDC39
OFD1 CCDC40 DRC2 DNAAF1 DNAAF5 DNAH11 ODAD1 RSPH4A CENPF
